# Papillary cystadenocarcinoma

Organism: Homo sapiens
Source: Enrichr library Rare Diseases AutoRIF Gene Lists
Set type: genes associated with a disease
Resource: https://amp.pharm.mssm.edu/geneshot/

Genes (116):
- ADM (adrenomedullin)
- AFP (alpha fetoprotein)
- AGA (aspartylglucosaminidase)
- AIP (AHR interacting HSP90 co-chaperone)
- AKT1 (AKT serine/threonine kinase 1)
- APC (APC regulator of Wnt signaling pathway)
- ATF3 (activating transcription factor 3)
- BAD (BCL2 associated agonist of cell death)
- BAX (BCL2 associated X, apoptosis regulator)
- BCL2L1 (BCL2 like 1)
- BID (BH3 interacting domain death agonist)
- BRAF (B-Raf proto-oncogene, serine/threonine kinase)
- BRCA1 (BRCA1 DNA repair associated)
- BRCA2 (BRCA2 DNA repair associated)
- CALB2 (calbindin 2)
- CASP3 (caspase 3)
- CASP7 (caspase 7)
- CCNB1 (cyclin B1)
- CD24 (CD24 molecule)
- CD34 (CD34 molecule)
- CD36 (CD36 molecule (CD36 blood group))
- CD4 (CD4 molecule)
- CD44 (CD44 molecule (IN blood group))
- CDK1 (cyclin dependent kinase 1)
- CDK2 (cyclin dependent kinase 2)
- CDK4 (cyclin dependent kinase 4)
- CDK6 (cyclin dependent kinase 6)
- CDKN1A (cyclin dependent kinase inhibitor 1A)
- CDKN1B (cyclin dependent kinase inhibitor 1B)
- CDKN2A (cyclin dependent kinase inhibitor 2A)
- CDX2 (caudal type homeobox 2)
- CEACAM5 (CEA cell adhesion molecule 5)
- CGA (glycoprotein hormones, alpha polypeptide)
- CISH (cytokine inducible SH2 containing protein)
- CKAP4 (cytoskeleton associated protein 4)
- CLDN3 (claudin 3)
- CLDN4 (claudin 4)
- CPE (carboxypeptidase E)
- CTNNB1 (catenin beta 1)
- CYP19A1 (cytochrome P450 family 19 subfamily A member 1)
- DUSP1 (dual specificity phosphatase 1)
- EGFR (epidermal growth factor receptor)
- EPCAM (epithelial cell adhesion molecule)
- ERBB2 (erb-b2 receptor tyrosine kinase 2)
- ERCC1 (ERCC excision repair 1, endonuclease non-catalytic subunit)
- ETV6 (ETS variant transcription factor 6)
- FAS (Fas cell surface death receptor)
- FRK (fyn related Src family tyrosine kinase)
- GAL (galanin and GMAP prepropeptide)
- GAN (gigaxonin)
- GNAS (GNAS complex locus)
- GPI (glucose-6-phosphate isomerase)
- HGF (hepatocyte growth factor)
- HMGA2 (high mobility group AT-hook 2)
- HRAS (HRas proto-oncogene, GTPase)
- ICAM1 (intercellular adhesion molecule 1)
- IGF1R (insulin like growth factor 1 receptor)
- IL17C (interleukin 17C)
- IL6 (interleukin 6)
- IMP3 (IMP U3 small nucleolar ribonucleoprotein 3)
- KDR (kinase insert domain receptor)
- KIT (KIT proto-oncogene, receptor tyrosine kinase)
- KRAS (KRas proto-oncogene, GTPase)
- KRT5 (keratin 5)
- KRT7 (keratin 7)
- KY (kyphoscoliosis peptidase)
- LUM (lumican)
- MARCO (macrophage receptor with collagenous structure)
- MKI67 (marker of proliferation Ki-67)
- MLH1 (mutL homolog 1)
- MMP2 (matrix metallopeptidase 2)
- MMP26 (matrix metallopeptidase 26)
- MOK (MOK protein kinase)
- MOS (MOS proto-oncogene, serine/threonine kinase)
- MTOR (mechanistic target of rapamycin kinase)
- MUC1 (mucin 1, cell surface associated)
- MUC16 (mucin 16, cell surface associated)
- MUC2 (mucin 2, oligomeric mucus/gel-forming)
- MUC5AC (mucin 5AC, oligomeric mucus/gel-forming)
- MUC6 (mucin 6, oligomeric mucus/gel-forming (gene/pseudogene))
- MVD (mevalonate diphosphate decarboxylase)
- MYC (MYC proto-oncogene, bHLH transcription factor)
- NODAL (nodal growth differentiation factor)
- NOTCH1 (notch receptor 1)
- NTRK3 (neurotrophic receptor tyrosine kinase 3)
- OSCAR (osteoclast associated Ig-like receptor)
- PARP1 (poly(ADP-ribose) polymerase 1)
- PAX2 (paired box 2)
- PAX8 (paired box 8)
- PCNA (proliferating cell nuclear antigen)
- PDGFRB (platelet derived growth factor receptor beta)
- PGR (progesterone receptor)
- PIK3CA (phosphatidylinositol-4,5-bisphosphate 3-kinase catalytic subunit alpha)
- PIP (prolactin induced protein)
- POLE (DNA polymerase epsilon, catalytic subunit)
- POR (cytochrome p450 oxidoreductase)
- PTEN (phosphatase and tensin homolog)
- PTGS2 (prostaglandin-endoperoxide synthase 2)
- PTH (parathyroid hormone)
- PTHLH (parathyroid hormone like hormone)
- REN (renin)
- RUNX1 (RUNX family transcription factor 1)
- SCAP (SREBF chaperone)
- SCT (secretin)
- SLN (sarcolipin)
- SMAD4 (SMAD family member 4)
- SPAG9 (sperm associated antigen 9)
- SPN (sialophorin)
- TCF3 (transcription factor 3)
- TGFB1 (transforming growth factor beta 1)
- TNF (tumor necrosis factor)
- TP53 (tumor protein p53)
- TTPA (alpha tocopherol transfer protein)
- VEGFA (vascular endothelial growth factor A)
- VIP (vasoactive intestinal peptide)
- WT1 (WT1 transcription factor)
